# GOBP_POSITIVE_REGULATION_OF_EPIDERMAL_CELL_DIFFERENTIATION

Organism: Homo sapiens
Source: MSigDB 2026.2.Hs, GO biological process

positive regulation of epidermal cell differentiation

Members (27):
ALOX15B BMP4 COPS3 CYP27B1 DSG1 DSP ETV4 FOXC1 IL20 KDF1 KRT14 MACROH2A1 MACROH2A2 MED1 MIR125B1 NCOA3 NME2 NUMA1 PKP1 PRKCH SFN SFRP4 SPRR5 SULT2B1 TRIM16
VDR ZBED2

Exact source: GO:0045606
